# phosphorylase kinase activity

Organism: Drosophila melanogaster
Source: Gene Ontology annotations
Aspect: molecular function
Evidence codes: IEA electronic annotation; ISS sequence or structural similarity

Catalysis of the reaction: 4 ATP + 2 phosphorylase b = 4 ADP + phosphorylase a.

Genes annotated directly (1):
- PhKgamma (Phosphorylase kinase gamma): enables, IEA; ISS; ISS PMID:7808409

Identifier: GO:0004689
Synonyms: phosphorylase kinase, intrinsic catalyst activity
Parent terms: is a calcium/calmodulin-dependent protein kinase activity
